Disease: Cataplexy
Species: Rattus norvegicus
Database: Rat Genome Database disease ontology annotations
Description: A condition characterized by transient weakness or paralysis of somatic musculature triggered by an emotional stimulus or physical exertion. Cataplexy is frequently associated with NARCOLEPSY. During a cataplectic attack, there is a marked reduction in muscle tone similar to the normal physiologic hypotonia that accompanies rapid eye movement sleep (SLEEP, REM). (From Adams et al., Principles of Neurology, 6th ed, p396)
Identifier: DOID:9002695
Synonyms: Cataleptic Attack; Cataleptic Attacks; Henneberg Syndrome; Status Cataplexicus; Tonelessness Syndrome; Tonelessness Syndromes
Parent terms: is a narcolepsy
Child terms with annotated genes: Cataplexy and Narcolepsy (2)
Evidence codes: ISO sequence orthology

Genes annotated directly (6):
- Rps6ka3 (ribosomal protein S6 kinase A3): ISO from ClinVar
- RT1-Bb (RT1 class II, locus Bb): ISO PMID:17297265
- Atxn3 (ataxin 3): ISO PMID:15128861
- Ctsa (cathepsin A): ISO from ClinVar PMID:25741868
- Smc1a (structural maintenance of chromosomes 1A): ISO from ClinVar
- Npc1 (NPC intracellular cholesterol transporter 1): ISO from ClinVar PMID:10521290

Further genes annotated to more specific terms (1):
RT1-Ba
